Structure: macula densa
Species: Mus musculus
Database: Alliance of Genome Resources curated wild-type expression
Identifier: EMAPA:28399
Parent terms: part of distal straight tubule of renal cortex; part of juxtaglomerular complex
Aspect: anatomical structure

Genes expressed here (18):
- Anapc11 (anaphase promoting complex subunit 11): (TS27, RNA in situ)
- Calm2 (calmodulin 2): (TS28, RNA in situ)
- Clcnka (chloride channel, voltage-sensitive Ka): (TS26, RNA in situ)
- Foxj2 (forkhead box J2): (TS27, RNA in situ)
- Fxyd2 (FXYD domain-containing ion transport regulator 2): (TS28, RNA in situ)
- Hnf1b (HNF1 homeobox B): (TS27, RNA in situ)
- Klf9 (Kruppel-like transcription factor 9): (TS27, RNA in situ)
- Mt1 (metallothionein 1): (TS28, RNA in situ)
- Pkd2 (polycystin 2, transient receptor potential cation channel): (TS28, immunohistochemistry) PMID:10409293
- Ptgs2 (prostaglandin-endoperoxide synthase 2): (TS27, RNA in situ) PMID:39639083; (TS28, RNA in situ) PMID:35037469; 1 more
- Rorc (RAR-related orphan receptor gamma): (TS27, RNA in situ)
- Scpep1 (serine carboxypeptidase 1): (TS28, immunohistochemistry) PMID:16461364
- Slc12a1 (solute carrier family 12, member 1): (TS28, RNA in situ)
- Tfap2b (transcription factor AP-2 beta): (TS27, RNA in situ)
- Tfe3 (transcription factor E3): (TS27, RNA in situ)
- Trim44 (tripartite motif-containing 44): (TS27, RNA in situ)
- Vwa2 (von Willebrand factor A domain containing 2): (TS27, immunohistochemistry) PMID:19651211
- Zfp91 (zinc finger protein 91): (TS27, RNA in situ)
